GO0061418 regulation of transcription from rna polymerase ii promoter in response to hypoxia
Homo sapiens, miEAA, miRWalk GO mature

microRNAs (114):
hsa-miR-205-5p, hsa-miR-335-5p, hsa-miR-760, hsa-miR-16-5p, hsa-miR-106b-3p, hsa-let-7i-5p, hsa-miR-122-5p, hsa-miR-99a-5p, hsa-miR-149-5p, hsa-miR-93-3p, hsa-miR-26a-5p, hsa-miR-29b-3p, hsa-miR-324-3p, hsa-miR-383-5p, hsa-miR-222-3p, hsa-miR-328-3p, hsa-miR-520h, hsa-miR-92a-1-5p, hsa-miR-181d-5p, hsa-miR-150-5p, hsa-miR-935, hsa-miR-147a, hsa-miR-100-5p, hsa-miR-19b-3p, hsa-miR-1-3p,
hsa-miR-519c-3p, hsa-miR-196a-5p, hsa-miR-125a-5p, hsa-miR-148b-5p, hsa-miR-373-3p, hsa-miR-30a-3p, hsa-miR-520g-3p, hsa-miR-372-3p, hsa-miR-15a-5p, hsa-miR-31-5p, hsa-miR-30c-5p, hsa-miR-221-3p, hsa-miR-192-5p, hsa-miR-155-5p, hsa-miR-148b-3p, hsa-miR-18a-3p, hsa-miR-423-5p, hsa-miR-320a-3p, hsa-miR-33a-5p, hsa-miR-93-5p, hsa-miR-193b-3p, hsa-miR-188-5p, hsa-miR-215-5p, hsa-miR-429, hsa-miR-98-5p,
hsa-miR-128-3p, hsa-miR-25-3p, hsa-miR-185-5p, hsa-miR-133a-3p, hsa-miR-195-5p, hsa-miR-200b-3p, hsa-miR-1301-3p, hsa-miR-15b-5p, hsa-miR-20a-5p, hsa-miR-484, hsa-let-7b-5p, hsa-miR-320b, hsa-miR-29c-3p, hsa-miR-330-3p, hsa-miR-30b-5p, hsa-miR-374a-5p, hsa-miR-101-3p, hsa-miR-34a-5p, hsa-miR-324-5p, hsa-miR-34b-5p, hsa-miR-10a-5p, hsa-miR-194-5p, hsa-miR-18a-5p, hsa-miR-769-3p, hsa-miR-361-5p,
hsa-miR-877-5p, hsa-miR-181b-5p, hsa-miR-769-5p, hsa-miR-26b-5p, hsa-miR-877-3p, hsa-miR-34b-3p, hsa-miR-504-5p, hsa-miR-615-3p, hsa-miR-296-3p, hsa-miR-130b-3p, hsa-miR-1287-5p, hsa-miR-302d-3p, hsa-miR-17-5p, hsa-miR-21-5p, hsa-miR-107, hsa-miR-125b-5p, hsa-miR-199b-5p, hsa-miR-23b-3p, hsa-miR-424-5p, hsa-miR-4326, hsa-let-7c-5p, hsa-miR-140-5p, hsa-miR-138-5p, hsa-miR-145-5p, hsa-miR-23a-3p,
hsa-miR-20b-5p, hsa-miR-134-5p, hsa-miR-130b-5p, hsa-miR-106b-5p, hsa-miR-503-5p, hsa-miR-92a-3p, hsa-miR-106a-5p, hsa-miR-378a-3p, hsa-let-7e-5p, hsa-miR-9-5p, hsa-miR-126-3p, hsa-miR-200c-3p, hsa-miR-24-3p, hsa-miR-182-5p
